RAB18
Homo sapiens, miEAA, NPInter mature

microRNAs (133):
hsa-miR-101-3p, hsa-miR-106a-3p, hsa-miR-106b-3p, hsa-miR-1224-3p, hsa-miR-1244, hsa-miR-125b-2-3p, hsa-miR-126-3p, hsa-miR-1275, hsa-miR-129-5p, hsa-miR-1297, hsa-miR-130a-3p, hsa-miR-130b-3p, hsa-miR-132-3p, hsa-miR-142-3p, hsa-miR-143-3p, hsa-miR-146a-3p, hsa-miR-146b-5p, hsa-miR-151a-3p, hsa-miR-154-3p, hsa-miR-155-3p, hsa-miR-199a-3p, hsa-miR-199b-3p, hsa-miR-19a-3p, hsa-miR-19b-1-5p, hsa-miR-200b-5p,
hsa-miR-200c-3p, hsa-miR-205-3p, hsa-miR-2053, hsa-miR-2054, hsa-miR-20b-3p, hsa-miR-21-3p, hsa-miR-2115-3p, hsa-miR-212-3p, hsa-miR-212-5p, hsa-miR-216a-3p, hsa-miR-217-5p, hsa-miR-221-3p, hsa-miR-2276-3p, hsa-miR-26a-2-3p, hsa-miR-26b-3p, hsa-miR-301a-3p, hsa-miR-301b-3p, hsa-miR-30b-3p, hsa-miR-31-3p, hsa-miR-3129-5p, hsa-miR-3143, hsa-miR-3149, hsa-miR-3152-3p, hsa-miR-3163, hsa-miR-3167,
hsa-miR-3184-3p, hsa-miR-32-3p, hsa-miR-323b-3p, hsa-miR-324-3p, hsa-miR-325, hsa-miR-335-3p, hsa-miR-339-5p, hsa-miR-340-5p, hsa-miR-3529-5p, hsa-miR-369-3p, hsa-miR-371a-3p, hsa-miR-374b-3p, hsa-miR-374c-5p, hsa-miR-379-3p, hsa-miR-410-3p, hsa-miR-423-5p, hsa-miR-4255, hsa-miR-4272, hsa-miR-4275, hsa-miR-429, hsa-miR-4295, hsa-miR-4327, hsa-miR-450b-3p, hsa-miR-452-3p, hsa-miR-454-3p,
hsa-miR-455-3p, hsa-miR-466, hsa-miR-4770, hsa-miR-485-3p, hsa-miR-487a-3p, hsa-miR-495-3p, hsa-miR-513a-3p, hsa-miR-513b-5p, hsa-miR-513c-5p, hsa-miR-514b-3p, hsa-miR-515-3p, hsa-miR-518a-3p, hsa-miR-519d-3p, hsa-miR-519e-3p, hsa-miR-526b-3p, hsa-miR-527, hsa-miR-542-3p, hsa-miR-543, hsa-miR-548a-5p, hsa-miR-548b-3p, hsa-miR-548c-3p, hsa-miR-548d-3p, hsa-miR-548h-5p, hsa-miR-548i, hsa-miR-548j-5p,
hsa-miR-548m, hsa-miR-548p, hsa-miR-548t-5p, hsa-miR-548w, hsa-miR-551b-3p, hsa-miR-559, hsa-miR-5590-3p, hsa-miR-561-3p, hsa-miR-568, hsa-miR-5688, hsa-miR-570-3p, hsa-miR-578, hsa-miR-579-3p, hsa-miR-589-3p, hsa-miR-603, hsa-miR-607, hsa-miR-6088, hsa-miR-625-3p, hsa-miR-629-3p, hsa-miR-641, hsa-miR-643, hsa-miR-655-3p, hsa-miR-664a-3p, hsa-miR-668-3p, hsa-miR-6835-3p,
hsa-miR-7-1-3p, hsa-miR-7-2-3p, hsa-miR-7153-5p, hsa-miR-876-3p, hsa-miR-876-5p, hsa-miR-889-3p, hsa-miR-93-3p, hsa-miR-944
